Organism: Homo sapiens
Source: ChEA3 tissue library, circulatory
Content: genes co-expressed with the factor in samples of this tissue

Co-expressed genes (300):
STK33, TMC2, CAPS2, UNC80, IGFL4, GALR1, FGF13, TPH2, AKR1B15, ZNF670-ZNF695, AC024560.3, NXNL2, TTC34, CCDC125, BMS1P1, ANKLE1, ADH4, TIGD1, OLA1P3, ACSM2A, DYNAP, RP11-124L9.2, SHPRH, ERVW-1, CTD-2554C21.2,
SPATA6L, TRAPPC3L, POLR1HASP, ASB4, AC008072.1, LINC02898, FAM47E, EPPIN, CFAP69, UTS2B, ZNF154, ZNF37A, ATP10B, ZNF44, NUDT16L2P, PRDM5, DPY19L2P2, ZNF471, CLN5, C4BPB, RP11-453N18.1, GOLGA2P5, ZNF445, ASH1L, RPAP2,
CARINH, MTRFR, ZSCAN30, NOPCHAP1, DELEC1, RP11-9J18.1, LASP1NB, DDHD1, CCDC122, CCDC148, ZNF480, NPAP1, MUC20, LECT2, RP11-646I6.3, CYB5R4, ABO, VNN3P, RP11-308D16.2, HLA-L, MAGI2, POU5F2, EFCAB13, SCART1, ZNF529,
TMEM229B, CYP46A1, SULT1C5P, KANSL1L, AP3B2, OPHN1, ZNF814, AL023806.1, MLYCD, GOLGA2P11, CHP2, PPP5D1P, AP002962.1, GATAD1, RDH16, BLOC1S6, CFLAR, ZNF347, SHC4, B4GALNT2, PGBD2, CECR7, SZT2, UBN2, RNPC3,
TEX35, GRIA1, ZC3H11D, ZNF233, PARP15, PCDHA4, MON2, KLF8, KMT2C, CCDC83, NEDD4, GADL1, EFCAB5, CCDC30, MBD5, SERPINA10, MKLN1, SMG1, TMEM45A, HTN1, LHFPL5, MPPED2, CCDC171, APOL4, RP11-1023L17.1,
ZNF280D, POTEC, ACOT11, CDKL5, KIAA2012, ZNF429, HIPK3, ZBTB37, KCNB1, PTGR2, RASEF, RP11-455G16.1, TAC4, STK3, ARID1B, GLIPR1L2, RP11-504P24.3, RP11-153M7.3, EYS, ACSBG1, CCDC169, KIAA0825, ARHGEF9, ABHD12B, VPS13B,
CYB5R5, RP11-484L7.2, PATE4, ORC4, MAK, ZNF562, SHISA9, TEX9, KPNA5, FTO, SOX5, SPATA6, SSBP2, EFCAB6, WASH5P, WNK1, RP11-749H20.3, KLRD1, DGKG, CFL1P1, CTD-2311M21.2, LPP, KCNV1, INTU, N4BP2L2,
MIPOL1, ZDHHC15, SYNE2, DIP2C-AS1, BEST3, C8orf34, ANKRD20A19P, FAR2P2, USF3, SORCS1, NF1, WDPCP, LRRTM2, FAM241A, INPP4B, SPEF2, ADAM32, OR11A1, ZNF91, TSHZ2, AL136097.1, BAZ2B, RP11-358D17.1, RCOR3, HELB,
MYORG, AGO3, REV3L, GAS7, PHC3, ABCC9, ZNF283, CC2D2B, KIAA1328, GPR155, ZNF782, ANKRD36BP2, XRCC2, ATP9B, AC073333.1, FNTA, FRK, ARHGAP5, EFHC1, ARHGAP26, SCAF11, MTO1, ZNF655, ANKRD20A3P, CYSLTR1,
RP11-33B1.1, B3GAT1, SNX29P2, PFN1P2, SPDYE5, CBLB, ZNF439, SPTLC3, ZEB2, CCDC144BP, WTIP, NPIPB4, BCAS3, RGMA, MORC4, ZNF791, PEAK1, FMO5, TTC7B, SMIM8, INO80D, TET1, ZNF235, SCG3, MYO9A,
LNPEP, ZNF441, STARD9, ACSS3, RP11-124L9.1, ATXN7, KCNJ13, FAM228B, ADGB, C12orf76, PPP2R2B, HEYL, TLL2, ZBTB44, PCCA, TPTEP1, TUT4, GLB1L3, LRCH3, SECISBP2, ZNF615, TAS2R64P, SLC13A4, RP11-203I2.2, ZNF37BP,
L2HGDH, TSEN2, TPRXL, SNX13, KCNT2, KMT2A, INSYN2A, FSIP2, KYNU, SYNPO2, GABPB2, GCSAML, LRRN3, RGSL1, ALPK1, ZNF621, BCLAF3, RP5-1063M23.3, ZNF549, MYSM1, ASB14, FYB2, FCRL5, PUS7L, ZNF519

Transcription factor: NFX1 (nuclear transcription factor, X-box binding 1)
